GO0006002 fructose 6 phosphate metabolic process
Homo sapiens, miEAA, miRWalk GO mature

microRNAs (26):
- hsa-let-7b-5p
- hsa-miR-101-3p
- hsa-miR-1226-3p
- hsa-miR-124-3p
- hsa-miR-128-3p
- hsa-miR-149-5p
- hsa-miR-16-5p
- hsa-miR-193b-3p
- hsa-miR-26b-5p
- hsa-miR-30b-5p
- hsa-miR-32-5p
- hsa-miR-320a-3p
- hsa-miR-330-5p
- hsa-miR-335-5p
- hsa-miR-34a-5p
- hsa-miR-378a-5p
- hsa-miR-423-3p
- hsa-miR-455-3p
- hsa-miR-484
- hsa-miR-520a-3p
- hsa-miR-520b-3p
- hsa-miR-520e-3p
- hsa-miR-590-3p
- hsa-miR-615-3p
- hsa-miR-92a-3p
- hsa-miR-935
